Transcription factor: ZBTB26 (zinc finger and BTB domain containing 26)
Species: Homo sapiens
Database: ChEA3 tissue library, urinary
Content: genes co-expressed with the factor in samples of this tissue

Co-expressed genes (300):
ZBTB34 RC3H2 FKTN RANBP6 BBS10 QKI RBAK ZKSCAN8 UBTD2 CNOT6 RBM27 CGGBP1 CAPRIN1 IPO7 THAP12 ZFP62 SOCS4 SF3B1 JADE3 NUDT21 CUL4B HNRNPK ZFP1 FAM76B ARL5B
HNRNPA2B1 MAP3K7 WDR48 ZDHHC17 SIRT1 KLHL9 PPP4R3A ZBTB33 ZFR MACIR RAD21 DHX15 SYNCRIP RBM12 ZNF146 PURB SPIN1 MBTD1 POLR2M LRP6 ZBTB6 CHML MED23 XPO1 ZC3H11A
ZNF189 KLF12 IREB2 ZNF510 HMG20A C18orf54 MIER3 ZNF664 NFYA DHX40 LATS1 SMARCAD1 QSER1 SMAD5 SAMTOR PHF10 CNOT8 ZNF449 RIMOC1 C2CD5 CTDSPL2 ZNF92 BCLAF1 GXYLT1 ZNF260
PLEKHA8 IKZF5 MBLAC2 NUP160 BMI1 KDM3B PAFAH1B1 DCAF17 FEM1B ZNF138 SP3 COPS2 ASB7 C5orf24 ADGRL2 RBFOX2 TMEM170B HNRNPA3 PANK3 TIGD7 SCAF8 SP4 SIKE1 ZBTB5 LYSMD3
FAR1 ZNF770 SMAD4 IPO8 PRRC1 CBX5 ARHGAP19 NAP1L1 CKAP5 CEP120 MSL1 TSPYL4 CASD1 HEATR6 ZNF214 FIGNL1 VIRMA PABIR2 WAPL KLHDC10 DESI2 MSH6 FAM20B CCDC117 TXNDC16
SLC25A36 NEDD1 PHF6 CTCF TCF12 DCP2 USPL1 NR1D2 STT3B MSANTD4 GOPC PYGO1 GJA3 ZNF594 DCTN4 TMPO LSM14A TNKS MATR3 ZBED8L RBMX NSD1 MTNAP1 MBTPS2 STAG2
TCAF1 MTMR2 CSTF2T BRD8 NUCKS1 CREBZF EXOC5 PRP4K MTX3 ZSCAN26 SLC35B4 FAM199X PALS1 TRUB1 RLIM CCNT1 PLAG1 PCNP TIA1 JMY SRSF1 HNRNPR RABEP1 FBXO30 DHX9
SLC39A10 OCRL GTF3C4 ZNF391 STK38L ZBTB39 TAF9B PFN2 DDX3X PRPF39 SKIC3 MIB1 SMARCE1 AP3M1 TOPBP1 GZF1 ZNF12 PRKD3 DDX42 ZRANB2 ELMOD2 RBM26 ATAD1 MTREX RCBTB1
ZNF627 KIF15 ZNF644 TCERG1 ZBED8 CDC23 UBP1 PPP1CC HS2ST1 UBE4A GTF3C3 RBM18 FAM8A1 FAM169A PTAR1 PPP4R2 CACHD1 PIK3R4 IFT80 TSTD2 HLTF POLR2B GTF2A1 RPAP3 G3BP1
ZNF134 NKAIN2 DCAF7 GNA13 MEX3C NOL11 TNPO1 U2SURP KIF2A TRA2B ZNF300 RBPJ FBXL3 ZBTB10 RMI1 ZMYM3 SMIM13 TOP2A MIS12 NUFIP2 ELP1 MSH2 HSDL1 PAPOLA PLK4
TSLIG3B RYBP NONO AMER1 DDX50 PCDH18 ALKBH8 STAG1 RAP2A USP1 CCNJ ANKRD49 TRMT5 ZNF507 BTAF1 C10orf88 SLC71A1 ZMYM4 PIP4K2B SET ZNF84 CLTC LRCH2 PM20D2 AC011290.5
ZFP91 DCLRE1A MED1 ZNF678 DACH1 KRR1 RMND5A SMC3 LANCL1 SOCS6 CEP57 NUP50 RBBP7 PDIK1L ALG10B DCK H2AZ2 CNOT7 MSL2 THNSL1 CRNKL1 FUBP1 COPB1 RAD23B ARB2A
